Curated Gene Ontology annotations of one organism
Evidence codes: ISS sequence or structural similarity

glycerol kinase activity (molecular function, GO:0004370)
- glpK (Glycerol kinase): enables, ISS

protein homodimerization activity (molecular function, GO:0042803)
- hemF (Oxygen-dependent coproporphyrinogen-III oxidase): enables, ISS

transaldolase activity (molecular function, GO:0004801)
- tal (Transaldolase): enables, ISS

glycerol metabolic process (biological process, GO:0006071)
- glpK: involved in, ISS

Organism: Shewanella baltica OS155
